saturated monocarboxylic acid metabolic process
Rattus norvegicus, Gene Ontology annotations

The chemical reactions and pathways involving saturated monocarboxylic acids, any organic acid containing one carboxyl (COOH) group or anion (COO-) and fully saturated C-C bonds.

Identifier: GO:0032788
Synonyms: saturated monocarboxylate metabolic process; saturated monocarboxylic acid metabolism
Parent terms: is a carboxylic acid metabolic process
Aspect: biological process
Evidence codes: IEA electronic annotation; ISO sequence orthology

Genes annotated directly (3):
- Acot3 (acyl-CoA thioesterase 3): involved in, IEA; ISO
- Acot4 (acyl-CoA thioesterase 4): involved in, IEA; ISO
- Acot5 (acyl-CoA thioesterase 5): involved in, ISO
